Organism: Homo sapiens
Source: ChEA3 tissue library, circulatory
Content: genes co-expressed with the factor in samples of this tissue

Co-expressed genes (300):
ZNF546, ASPA, TBL1XR1, ZNF224, RBM12B, HACE1, SLC35A3, ZNF264, BRWD1, SMAD2, ZBTB37, ZNF780B, ZNF788P, TAS2R30, FBXL4, MYO9A, ASB3, AL023806.1, KCNV1, ZNF667, ALG10B, CSMD3, POLK, MKLN1, RP11-455G16.1,
ZNF529, PTEN, ZNF37BP, ZNF37A, AGO3, EYS, PTBP2, ZNF440, CARF, ZDHHC15, DDHD1, PTAR1, TTC39B, CCDC30, S100PBP, PPM1A, CTD-2311M21.2, EFCAB6, SCAI, UBN2, HELB, LHFPL5, ZNF562, ZNF611, HAPSTR1,
ZNF891, NF1, ATXN3, GPATCH2L, PUS7L, EPS15, RP11-386I23.1, PFN1P2, GK5, GPR155, SHPRH, TAOK1, C4BPB, ZBTB20, GLB1L3, KRABD5, SMAD4, CDKL5, INPP5B, PHC3, MBD5, TIGD1, ZNF493, KIAA0825, ERVW-1,
CTCFL, OMG, ADCY2, ATAD2B, RP11-226E21.4, ZNF445, RP11-307A17.2, THAP6, ZNF548, ZNF717, LNPEP, CCDC125, ZNF506, SCAND2P, HLA-DQA1, MAGI2, TEX9, ARIH1, LCLAT1, ZNF280D, FBXO24, ZNF621, INO80D, MTX3, AP3B2,
EFHC1, CCDC171, SPATA6L, DICER1, ZBTB25, MDM4, BMS1P1, NCOA2, MMS22L, TBC1D32, ZNF670-ZNF695, CPLANE1, CYB5R4, TRAPPC3L, KANSL1L, STK3, FGF13, WFDC1, CA5B, TCEANC2, POU5F2, MINDY2, CTD-2554C21.2, POC1B, NXNL2,
KLRD1, MED13, IGFL4, CAPS2, ZNF568, VPS13C, SFT2D2, PDE6A, PIAS2, ZNF233, PCDHA4, ARID2, CLN5, CTD-2245F17.3, N4BP2L2, RPAP2, RP11-646I6.3, ZNF439, NHLRC3, CATSPER2, ZNF347, RGMA, ZNF555, STK33, RP11-484L7.2,
ACSBG1, CFAP69, TMEM106B, IYD, PRDM5, PGBD2, GADL1, NBEAL1, KMT2C, ZNF441, AKR1B15, MUC20, CD38, UBE3D, SAR1B, ANGEL2, FMR1, FBXL20, ZBTB44, RP11-504P24.3, EFCAB13, ZNF765, TRMT9B, RUFY3, EPPIN,
SSBP2, DYRK2, DPH6, STXBP4, SP3, ODF2L, SLC35E3, TTC34, NUFIP2, POLR1HASP, NAPB, LRIG2, NOPCHAP1, OPRM1, UNC80, ANKRD20A19P, INTU, PIK3C3, TPH2, CHD9, ZNF626, USF3, ZNF383, ZNF431, ZNF480,
KLF8, SPOPL, ZNF844, MCF2L2, ZDHHC17, B4GALNT2, DGKH, ADGRF1, MTO1, MTRFR, PIK3CA, ZNF736, ZNF471, RPS4XP5, PCNX1, GABPB2, KATNAL2, BAZ2B, ZEB2, BLOC1S6, DMAC2L, MYSM1, CHP2, FAM227A, SERPINA10,
INTS6, GTPBP10, POU2F1, RP11-453N18.1, TMEM45A, UTS2B, CCDC122, HELZ, RP11-749H20.3, RP11-124L9.2, LYRM7, PPIP5K2, PLEKHA5, DLEU1, PATL2, TMEM67, RC3H1, TASOR, KIAA2012, ZC3H11D, ATP10B, CYB5R5, OLA1P3, RGR, SCART1,
NPHP3, FAM241A, VPS13B, ZFYVE16, ANKRD36BP2, ZNF154, METTL8, ZNF426, ZNF638, RP5-1063M23.3, VNN3P, WHAMMP3, AC008072.1, ACSM2A, ZFP82, RUFY2, ANXA13, FTO, ASCC1, DELEC1, NEDD4, CD180, MON2, SNX13, GOLGA2P5,
DYNAP, RP11-33B1.1, B3GAT1, RP11-9J18.1, ZNF382, DNAJB14, ZFP14, SLC27A5, MRPL42, SMG1, TMC2, RAPGEF6, DMTF1, FER, ASB4, WTIP, SERINC5, TMOD2, CCDC148, CFL1P1, STARD9, CCDC144A, ACAP2, RDH16, ZNF44

Transcription factor: ZNF780A (zinc finger protein 780A)
